Organism: Homo sapiens
Source: Harmonizome dataset GO Biological Process Annotations 2023
Set type: biological process
Association: gene-biological process associations from curated gene annotations
Measurement: association by literature curation

Genes (27):
KCNE2, GAS6, GPLD1, ACER2, PDE4B, PPM1E, MYC, RAP2A, MEF2C, TP53, NKX3-1, VAV1, RBM22, VAV2, DPEP1, REST, KCNH2, FBP1, GDF1, AIM2, HTR1B, ADIPOQ, PPM1F, TFRC, KCNQ1,
IL1B, CRHBP

Set: cellular response to xenobiotic stimulus
Link: http://amigo.geneontology.org/amigo/term/GO_0071466
